ZNF217 (zinc finger protein 217)
Homo sapiens, ChEA3 tissue library, adipose

Content: genes co-expressed with the factor in samples of this tissue

Co-expressed genes (300):
LMBR1, CBL, NAA35, IQGAP1, TRIM14, FNDC3B, RLF, NUP153, AFF4, ZNF507, LPIN2, SMC5, CAMSAP2, OTUD4, RAPGEF6, RIF1, SMCR8, ICE1, EPG5, NPAT, SMCHD1, USP9X, PTBP3, SETX, PTPRJ,
DGKH, RORA, PHLPP2, RSF1, MED1, CRNKL1, BACH1, NF1, ATM, PCNX4, ZNF654, ZBTB38, BCLAF1, USP15, RANBP2, CNTRL, USP34, MBP, ZNF81, BAZ1A, ZBTB34, NR2C2, EXOC8, LARP4B, NCOA7,
POGK, TASOR, LTN1, MED13L, OTULIN, ZNF318, AHI1, WDFY2, CRLF3, FOXO3, TRRAP, FNDC3A, ARHGAP5, UBR2, BDP1, SBNO1, MCM8, BRWD3, ZBED6, KIF1B, ZC3H12C, GAPVD1, ADAR, XRN1, TPP2,
ZNF207, ZNF721, ARHGAP26, ZNF292, DDHD1, PDS5B, NCOA2, TRIP11, NIN, IGF1R, QTRT2, PHF20, SMG1, NOL8, SETDB2, INPP4B, EDEM1, BBX, ZMYM4, QSER1, CHST15, N4BP2, PDK3, DOCK5, EIF2AK2,
JMJD1C, CHML, PIK3C2A, NCOA3, BOD1L1, CHD1, ZBTB21, VIRMA, CNOT1, MSH6, RNF213, DNAJC13, WDFY3, TLR4, UBR5, KDM5A, MED23, TPR, EEIG2, ERCC6L2, RAB27A, TUT4, MLH3, DIP2B, PDS5A,
ZNF107, ANKRD44, DTX3L, TMEM65, PCNX1, IL1RAP, ZNF655, THADA, FAM13B, NUFIP2, RFX7, GCC2, ATP7A, SPIDR, PLEKHA8, TRIP12, TRPM7, KAT6A, CRACR2A, ANKRD28, TBC1D5, TMEM131, BAZ1B, PHF3, ZFC3H1,
PIK3CG, EGFR, SCAF11, RESF1, PRPF40A, SAMD8, ZNF8, SRFBP1, CEP135, TLR6, HECTD2, DDI2, TEX10, DOCK10, UBE3A, CEP350, SAMD9, SMARCA5, TRAF6, PARP8, CHD6, RABGAP1L, CHD8, ZNF800, ZDBF2,
PARP4, ZNF623, DHX36, FER, DNAJC18, ATXN1, ZNF561, IGF2R, TMOD3, ZNF609, ATG2B, HELZ, AKAP11, ELK4, IFI16, BMP2K, PIAS1, TMEM170A, ZNF621, ZNF484, SOCS4, WASHC4, ADAM17, ZNF708, USP42,
KDM4C, SKIL, CPLANE1, TUT7, TP53BP2, TOGARAM1, CBLB, PHF6, RALGAPB, ROCK2, SFMBT1, PUS7L, SMAD5, ZBTB24, ADAM10, SFMBT2, ZNF638, VPS13C, MED14, MAP3K1, ATP11B, GCNT7, FMN1, TASOR2, PRKDC,
UBXN7, PIK3CD, MED13, TNKS, OSBPL8, TOPBP1, NHSL1, BRAF, VNN3P, KLHL28, PAG1, HIVEP1, NIPBL, STK3, SYNRG, AHCTF1, MED17, NOTCH2, RNF217, KIDINS220, VPS13A, PPIP5K2, DSE, STK17B, PM20D2,
ANKIB1, DCP2, ERN1, LYST, SPG11, AHR, BIRC6, USP53, CREB5, ADCY7, WDR35, RBM12, KIF3A, DNAJB14, RAB11FIP1P1, RLIM, ARFGEF2, CEP295, ZNF141, MYO5A, ZNF587, EML4, ZNF93, PHF20L1, TCP11L1,
SPATA6, ARFGEF1, MAML2, SON, ALMS1, AP1G1, PTPN14, CEP290, NME7, SMC6, ZZZ3, SLC11A2, ATP11C, LPP, RGPD8, AVL9, USP45, ANKRD50, PARP14, MYCBP2, HEATR1, PWWP2A, TPM3P9, VCPIP1, SLC26A2
